Compound: 2,4-Dinitrofluorobenzene
Species: Homo sapiens
Database: DSigDB
Evidence: ChEMBL activity

Targets (1):
- ALDH1A1 (aldehyde dehydrogenase 1 family member A1): Potency 19952.6 nM
